# ZNF497 (zinc finger protein 497)

Organism: Homo sapiens
Source: ChEA3 tissue library, circulatory
Content: genes co-expressed with the factor in samples of this tissue

Co-expressed genes (300):
PITPNM1, ERBB2, PELI3, MICAL1, C3orf18, SIL1, RABAC1, RCN3, PHLDA3, LRPAP1, PLCD1, ORMDL3, DNAAF8, IFI27L2, AL513122.1, GPC1, MMP17, NUDT18, HDAC11, AJM1, B4GALT7, SNPH, AC145212.2, YIF1A, SPRN,
LRP3, P3H4, TEKT4P2, ARSA, IGSF8, DAGLB, EVI5L, SLC16A3, DBNL, TEKTIP1, ADAMTS13, VKORC1, FBXL8, PLOD1, NAT9, AHRR, POFUT2, RNH1, FKBP10, PLXNA1, ROGDI, JOSD2, RRAS, REEP2, TMEM9,
PRRT3, TP53I13, TRPV2, SELENOM, DEXI, SLC35B2, AC145212.1, HSD11B1L, PPP2R5B, SLC39A13, CEND1, ANKRD34A, CERCAM, GPR153, CPLANE2, ADGRB2, PLXNA3, PLXNB2, AC090958.5, NR1H2, TADA3, MAPRE3, GAMT, METRN, SKIC2,
FBXL9P, TMEM175, TCAF1P1, HAGHL, CST3, CARD9, KIF7, USP35, MIB2, ZNF668, ACOT8, FXR2, TMEM161A, USP20, BRD3OS, LHPP, IPO13, TPRA1, TSSK6, GALNT2, FAM3A, CARS2, PYCR1, CHPF2, MMP24OS,
CLBA1, GJD3, ABCD1, LOXL2, SHB, RFNG, GMPPA, AC004754.3, LRRC73, PELO, METTL22, FLYWCH2, TRADD, MAP1A, PDLIM2, MAN1B1, TMEM234, GNPTG, ZBTB47, MRC2, PLIN3, GAPDHS, WDR25, MNMIP1, PRPF40B,
SEPTIN9, TEKT4, MAN2B2, MTCL1, YIPF2, NBL1, TG, SHISA4, BRSK1, HEXIM2, AL513122.2, PCBP4, FKBP8, CBR1, SV2A, TMEM42, POLD4, CH17-13I23.3, FAM86DP, TTC7A, FLYWCH1, TBC1D10A, AZIN2, FAH, CD151,
ERGIC1, TRIM3, RAB24, BLVRB, ABCA2, TMEM8B, SSH3, TSPAN4, UFSP1, P4HB, CCS, RHBDL1, C11orf68, HPS6, RIC8A, SLC38A10, RP11-216L13.17, SYNGR1, ANKRD24, CDKN2A, TGFBR3L, PEX11G, TMCC2, NUDT22, CACNB1,
INCA1, GPR108, SWI5, TMED3, MAP3K10, CBX8, PTCHD3P1, NDUFB7, PJA1, PPP1R3F, RP4-800G7.2, SDSL, ARHGEF10L, AIFM3, PIGZ, LARP6, MPG, GYPC, RP5-1187M17.10, PANX2, IQCE, PGAP3, JMJD4, TBC1D3P5, ACY1,
NUMBL, ENDOV, THAP8, IQSEC2, PIK3R2, ANXA6, DNASE2, NCDN, FAM86MP, OGFOD3, MYL5, CLXN, PYROXD2, REEP6, RTN2, NACAD, AMPD2, PINK1, CHID1, NLRX1, RNF187, PLEKHF1, TRIP6, SMUG1, TMEM256-PLSCR3,
MDGA1, TMEM121, CYB5D2, MVP, GGN, ARFGAP1, ADCY7, TCTA, OSBPL5, MAST3, LRRC27, PPM1M, FZD2, TMEM129, HSD17B1P1, ABHD8, ELOF1, EFEMP2, ACADVL, FBF1, CTF1, SLC33A2, TTLL1, TRIM32, SMPD1,
MAMSTR, SH3BP5L, COL4A6, RGS10, TBL2, ASMTL, TMEM141, KATNIP, ANKRD35, DCTN1, RELL2, ALKBH6, LONP1, TRPT1, PARP3, OXLD1, PLPPR2, CD276, EARS2, ZFPL1, DPCD, AC023908.1, FNDC4, PLA2G15, PDLIM7,
HIC1, AP2A1, COPZ2, PFN1P6, FAM90A1, BSDC1, NHLRC1, C1orf122, MXRA7, AC006987.6, ABHD15, ACTL10, LOXL1, PTDSS2, SYDE1, ATP5MF-PTCD1, MIR1199, HSD17B1, GPT, VSIG8, DOK1, SCO2, ALOX12, CBLN3, TSPO
